# Malpighian tubule Type II cell

Organism: Drosophila melanogaster
Source: Alliance of Genome Resources curated wild-type expression

Morphologically distinct cell type found only in the initial, transitional and main segments of the Malpighian tubules interspersed with Type I cells. Type II cells are smaller and flatter than Type I cells, with shorter (main segment) or no (initial region) apical microvilli. Type II cells originate from a subset of caudal visceral mesoderm cells that overlie the tubule primordia as they evert from the hindgut. By stage 15, Type II cells have been incorporated in the tubules and adopt epithelial characteristics. In the mature tubules there are on average 110 Type II cells.

Genes expressed here (11):
- Lam (Lamin): (embryonic stage 14, immunohistochemistry) PMID:20382220
- Nep2 (Neprilysin 2): (adult stage, RNA in situ) PMID:15554877; (adult stage, immunohistochemistry) PMID:15554877
- aPKC (atypical protein kinase C): (embryonic stage 13, immunohistochemistry) PMID:20382220
- Drip (drip): (first instar larval stage, immunohistochemistry) PMID:21799264
- Lkr (Leucokinin receptor): (adult stage, immunohistochemistry) PMID:12163486
- shg (shotgun): (embryonic stage 13, immunohistochemistry) PMID:20382220
- hbs (hibris): (embryonic stage 15, in situ reporter) PMID:12814552
- crb (crumbs): (embryonic stage 13, immunohistochemistry) PMID:20382220
- tsh (teashirt): (embryonic stage, in situ reporter) PMID:12814552; (larval stage, in situ reporter) PMID:9144216; 2 more
- baz (bazooka): (embryonic stage 13, immunohistochemistry) PMID:20382220; (embryonic stage 14, immunohistochemistry) PMID:20382220
- dlg1 (discs large 1): (embryonic stage 13, immunohistochemistry) PMID:20382220

Further genes annotated to more specific terms (9):
- ClC-a (Chloride channel-a)
- corto (corto)
- hth (homothorax)
- pnt (pointed)
- Prip (prip)
- SecCl (Secretory chloride channel)
- tio (tiptop)
- TkR99D (Tachykinin-like receptor at 99D)
- Zip89B (Zinc/iron regulated transporter-related protein 89B)

Identifier: FBbt:00005797
Synonyms: excretory star cell; Malpighian tubule stellate cell; SC
Parent terms: is a specialized Malpighian tubule cell; is a visceral trunk mesoderm derivative
Child terms with annotated genes: embryonic/larval Malpighian tubule Type II cell (5); embryonic Malpighian tubule Type II cell (3); adult Malpighian tubule Type II cell (9)
